# ZNF716 (zinc finger protein 716)

Organism: Homo sapiens
Source: ChEA3 tissue library, ovary
Content: genes co-expressed with the factor in samples of this tissue

Co-expressed genes (300):
TESPA1, ADGRF2P, WDR31, FAM221A, C8orf34, SEPTIN7P2, FAM74A4, AK9, SLC26A8, FSIP2, PGM5P2, PPIAL4G, CRX, LGI1, RP11-231P20.2, CCT6B, CCDC125, ATXN3, IFT81, SLC7A14, CSPG4P12, HHLA2, PRSS40A, CATSPER2, STK33,
HELB, CCDC144A, PNLIPRP1, REXO1L1P, EPB41L4A, AL354828.2, ZNF382, CCDC150, RP11-726G1.1, DZANK1, CH17-125A10.1, NEGR1, RP11-111M22.2, ATP10B, DCDC1, UNC80, RP11-307A17.2, LPAL2, CDKL5, AC092933.4, ZNF26, KCNK6, SLC9B1, CEACAM8, ZC3H11D,
ANKUB1, SLC35E3, DMBT1L1, CEACAM22P, RP11-124L9.2, EFCAB6, CTD-2542C24.2, C5AR2, SPEF2, C1orf54, NUGGC, HLA-L, ZNF19, TRIM72, ABCA9, TCAF2, SLC36A3, FCRL5, RNFT2, ANP32D, RGS9, SAG, OLA1P3, HNRNPA1P54, TNR,
CCDC122, ASTN2, OR5H14, SSTR2, OR11A1, RHBG, AGBL3, RP11-74M13.4, RPS6KA5, ZNF556, CCDC171, DCSTAMP, CHP2, ZNF519, OR8B3, MAB21L3, CCDC144CP, OPHN1, ANKRD20A5P, C17orf75, TAAR8, CETN1, ADGRF5P1, GAD2, OR1J4,
TOGARAM2, AC069542.1, AL353662.1, TRMT9B, ERVW-1, MTND1P15, MROH7, MTUS2, POU2AF1, CSMD1, MORC4, RP11-707M1.1, AQP7, CERKL, CCDC81, OR4A8, NWD1, TCEANC2, NANOG, SENP7, ABCC9, GP2, OTOA, GALNT8, ACSL6,
KIAA2012, OR2M5, OR2F1, GRIK2, C4orf36, FBXO48, SVOP, RASEF, MYLK3, PDE11A, SSX6P, KPNA5, CCDC162P, RP1-76C18.1, SNTG1, ASB3, GNRHR2, RAG2, SYTL2, RP11-483E23.2, LINC02914, ADH5P3, FAM221B, FAM228B, MTND5P3,
TMEM266, PDCD6IPP2, TRPC7, OR4H6P, OR2J4P, NOPCHAP1, POLN, RPAP2, TULP3P1, ZAN, GRIN2B, AC007326.1, RP11-744H18.1, CYSLTR1, HERC2P4, CLNK, ADGB, EPHA6, VWA7, P2RX5-TAX1BP3, MIPOL1, UGGT2, SPINK9, REG1CP, EML6,
ZSCAN5C, KLK2, FAM241A, AL353898.1, PATE4, SLC22A25, SLCO5A1, SMG1P7, SEPTIN14, ABC7-42418200C9.1, IGSF1, PCDHA4, PRDM7, CA5A, KCNRG, EBPL, NECTIN4-AS1, OR5D3, ZNF99, FAT3, IMPG2, KIAA1328, ZKSCAN7, MTND6P14, GABRP,
ANKRD26P1, RNF133, GLRA1, ST13P4, CFAP70, OR5D2P, GPR179, KLRD1, GUSBP2, PLN, HAP1, SKINT1L, TMEM45A, RP11-814E24.1, RP11-153M7.3, AL691477.1, LEKR1, AC073333.1, MS4A13, ATP1A4, ZNF397, HERC2P9, ACTR3BP2, HLA-V, TBC1D8B,
LRRC57, GDF5-AS1, CUL1P1, RP11-536C10.13, HECW1, TRPM6, TARM1, IGHVII-30-43, OR5M10, VWA3B, OR9G9, TMPRSS11B, ADAMTSL3, SLC30A8, MTCYBP20, POTEC, OR5M3, AC027612.3, IGHVII-20-3, FOXD4L6, FOXD4L5, CASP10, CNTN3, PIPSL, CFAP221,
ZNF445, AC004813.1, ADAMTS4, TMEM236, SLC4A8, BORCS8, USP8, CSN3, KCNA10, RP11-702C7.2, ZNF493, RP5-875O13.6, NME9, PCSK5, GON4L, PABPC1P13, WDPCP, ZNF554, NAIP, DAPK2, CYB5R4, OR5M9, BLOC1S6, ZNF483, ANKRD30B,
GABRA4, GTF2IP11, SLC1A6, OR12D3, KRTAP26-1, DDX25, LRMDA, LSAMP, SLC5A12, AGBL4, ZNF585B, AC004824.1, AC004824.2, DNAH7, RILPL2, SLC35F4, GADL1, INTU, RP11-820K3.2, RP11-738O11.12, SPATA31C1, OR2Y1, TTC6, ARHGAP28, PKD2L2
